Set: PMC2951022__F1
Species: Homo sapiens
Database: Harmonizome dataset PFOCR Pathway Figure Associations 2024
Description: Toll-like receptor (TLR) signaling pathways (Pathway Figure Optical Character Recognition, )
Study: PMC2951022
Link: https://pfocr.wikipathways.org/figures/PMC2951022__F1.html
Set type: pathway
Association: protein-pathway associations extracted from figures in published literature
Measurement: association by literature curation

Genes (17):
- CD14 (CD14 molecule)
- ECSIT (ECSIT signaling integrator)
- IRAK1 (interleukin 1 receptor associated kinase 1)
- IRF3 (interferon regulatory factor 3)
- MYD88 (MYD88 innate immune signal transduction adaptor)
- RELA (RELA proto-oncogene, NF-kB subunit)
- TAB1 (TGF-beta activated kinase 1 (MAP3K7) binding protein 1)
- TAB2 (TGF-beta activated kinase 1 (MAP3K7) binding protein 2)
- TBK1 (TANK binding kinase 1)
- TIRAP (TIR domain containing adaptor protein)
- TLR1 (toll like receptor 1)
- TLR2 (toll like receptor 2)
- TLR4 (toll like receptor 4)
- TLR5 (toll like receptor 5)
- TLR6 (toll like receptor 6)
- TOLLIP (toll interacting protein)
- TRAF6 (TNF receptor associated factor 6)
